# PMC9733061-13059 2022 2800 MOESM6 ESM.xlsx-Table S5-Table S5 JUNB-Regulated Direct Candidate Target Genes JUNB

Organism: Homo sapiens
Source: Enrichr library Rummagene transcription factors
Set type: gene sets mined from supplementary tables of open-access papers
Resource: https://rummagene.com/

Genes (25):
ARSJ CDA CDH4 CORO2B ERCC2 ETV4 EVI2A GPR156 GREB1 HIPK3 IPMK MAP3K20 MICAL2 PGM1 PIK3CD PRLR PTGR3 PTPN1 RBPJ RPL38 RPTOR SLC36A4 TBC1D2 TGFB2 TSPAN2

Study: PMC9733061
